Organism: Gallus gallus
Source: Gene Ontology annotations
Aspect: biological process
Evidence codes: IEA electronic annotation

Genes annotated directly (1):
- EDN2 (endothelin 2): involved in, IEA

GO term: cell tip growth
Growth that occurs specifically at the tip of a cell.
Identifier: GO:0009932
Parent terms: is a unidimensional cell growth
